Ferroptosis
Homo sapiens, Harmonizome dataset WikiPathways Pathways 2024

Link: https://www.wikipathways.org/pathways/WP4313.html
Set type: pathway
Association: protein-pathway associations from curated pathways
Measurement: association by literature curation

Genes (65):
NOX1 NCOA4 AKR1C1 ATG7 SAT2 GPX4 SAT1 AIFM2 ACSL3 ACSL4 ALOX15 AKR1C3 GCLM SLC11A2 MAP1LC3C TFRC SLC39A14 AKR1C2 FDFT1 PHKG2 GCH1 HSPB1 ACSL1 VDAC2 STEAP3
GCLC SLC1A5 CHMP5 DPP4 TXNRD1 ACSL6 POR CHMP6 FTL SLC3A2 MAP1LC3A PCBP2 SLC39A8 HMGCR TP53 CISD1 FTH1 SLC38A1 CP SLC7A11 COQ2 NOX4 PCBP1 CBS FTMT
IREB2 GSS MAP1LC3B ATG5 VDAC3 BACH1 TF CTH LPCAT3 ACSL5 HMOX1 CYBB LOC102724560 SLC40A1 PRNP
